Organism: Homo sapiens
Source: miEAA, miRTarBase mature

microRNAs (110):
hsa-miR-6813-5p, hsa-miR-4741, hsa-miR-6766-5p, hsa-miR-27b-3p, hsa-miR-5189-3p, hsa-miR-129-1-3p, hsa-miR-6833-3p, hsa-miR-6719-3p, hsa-miR-302c-3p, hsa-miR-30c-2-3p, hsa-miR-3143, hsa-miR-92a-2-5p, hsa-miR-106a-3p, hsa-miR-5681a, hsa-miR-363-5p, hsa-miR-6871-5p, hsa-miR-6769a-5p, hsa-miR-4670-3p, hsa-miR-26a-2-3p, hsa-miR-6832-3p, hsa-miR-215-5p, hsa-miR-130b-5p, hsa-miR-4753-3p, hsa-miR-6878-5p, hsa-miR-423-5p,
hsa-miR-320a-3p, hsa-miR-1178-5p, hsa-miR-7843-5p, hsa-miR-199a-3p, hsa-miR-199b-3p, hsa-miR-17-5p, hsa-miR-4768-5p, hsa-miR-6895-5p, hsa-miR-129-2-3p, hsa-miR-3129-5p, hsa-miR-4699-3p, hsa-miR-6788-5p, hsa-miR-374a-5p, hsa-miR-6085, hsa-miR-520f-3p, hsa-miR-6759-3p, hsa-miR-5047, hsa-miR-2052, hsa-miR-6809-3p, hsa-miR-4660, hsa-miR-9500, hsa-miR-4452, hsa-miR-4675, hsa-miR-636, hsa-miR-3926,
hsa-miR-3184-5p, hsa-miR-624-3p, hsa-miR-6730-3p, hsa-miR-4436b-3p, hsa-miR-30c-1-3p, hsa-miR-193a-3p, hsa-miR-30d-3p, hsa-miR-1293, hsa-miR-6756-5p, hsa-miR-671-5p, hsa-miR-3127-5p, hsa-miR-450a-1-3p, hsa-miR-142-3p, hsa-miR-30e-3p, hsa-miR-541-3p, hsa-miR-3153, hsa-miR-6716-5p, hsa-miR-335-5p, hsa-miR-27a-3p, hsa-miR-183-3p, hsa-miR-6873-5p, hsa-miR-192-5p, hsa-miR-6879-5p, hsa-miR-1250-3p, hsa-miR-7974,
hsa-miR-450b-5p, hsa-miR-654-5p, hsa-miR-185-3p, hsa-miR-6850-3p, hsa-miR-4526, hsa-miR-1301-3p, hsa-miR-4778-5p, hsa-miR-6731-5p, hsa-miR-6739-5p, hsa-miR-320b, hsa-miR-16-5p, hsa-miR-4668-5p, hsa-miR-1180-3p, hsa-miR-3660, hsa-miR-6733-5p, hsa-miR-6769b-5p, hsa-miR-218-5p, hsa-miR-484, hsa-miR-1227-3p, hsa-miR-4632-5p, hsa-miR-4483, hsa-miR-6748-5p, hsa-miR-6134, hsa-miR-6743-3p, hsa-let-7d-5p,
hsa-miR-3918, hsa-miR-302c-5p, hsa-miR-3942-3p, hsa-miR-26a-1-3p, hsa-miR-3121-5p, hsa-miR-616-3p, hsa-miR-6745, hsa-miR-6735-5p, hsa-miR-8085, hsa-miR-30a-3p

microRNA set: KMT2A
